Organism: Rattus norvegicus
Source: Gene Ontology annotations
Aspect: biological process
Evidence codes: IDA direct assay

Genes annotated directly (2):
- Ppia (peptidylprolyl isomerase A): involved in, IDA PMID:19832699
- Ppial4d (peptidylprolyl isomerase A (cyclophilin A)-like 4D): involved in, IDA PMID:19832699

Further genes annotated to more specific terms (17):
Actn3, Atp2b4, Chp1, Cmya5, Dyrk2, Fhl2, Gsk3b, Homer2, Homer3, LOC120102456, Mapk7, Mtor, Myoz1, Myoz2, Prnp, Rcan1, Tbc1d10c

GO term: negative regulation of calcineurin-mediated signaling
Any process that stops, prevents or reduces the frequency, rate or extent of calcineurin-mediated signaling.
Identifier: GO:0106057
Parent terms: is a negative regulation of calcium-mediated signaling; is a regulation of calcineurin-mediated signaling
Regulates: negatively regulates calcineurin-mediated signaling
Child terms with annotated genes: negative regulation of calcineurin-NFAT signaling cascade (17)
